Compounds and their targets, DrugCentral
Organism: Klebsiella pneumoniae

aztreonam: Beta-lactamase (bla LAT-2; pIC50 8.22; enzyme)
captopril: Beta-lactamase NDM-1 (blaNDM-1; pKd 4.85; enzyme)
cefiderocol: Penicillin-binding protein 4 (pbpD_1; inhibitor; mechanism of action; pIC50 5.44; enzyme)
cefiderocol: Peptidoglycan D,D-transpeptidase MrdA (mrdA; inhibitor; mechanism of action; pIC50 7.2; enzyme)
clavulanic acid: Beta-lactamase (blaSHV-55; pIC50 7.7; enzyme)
clavulanic acid: Beta-lactamase (blaSHV-72; pIC50 5.76; enzyme)
clavulanic acid: Beta-lactamase SHV-1 (bla; pIC50 6.77; enzyme)
clavulanic acid: Beta-lactamase SHV-5 (bla; pKi 4.6; enzyme)
clavulanic acid: Carbepenem-hydrolyzing beta-lactamase KPC (bla; pKi 4.96; enzyme)
cloxacillin: Beta-lactamase (bla LAT-2; pIC50 8.4; enzyme)
meropenem: Beta-lactamase (bla OXA-48; pKd 6.07; enzyme)
meropenem: Beta-lactamase NDM-1 (blaNDM-1; pKd 4.96; enzyme)
relebactam: Beta-lactamase (KPC-2; inhibitor; mechanism of action; pIC50 6.64; enzyme)
relebactam: Beta-lactamase (bla; inhibitor; mechanism of action; pIC50 6.59; enzyme)
relebactam: Beta-lactamase (blaCTX-M-15; inhibitor; mechanism of action; pIC50 6.4; enzyme)
relebactam: Beta-lactamase (blaKPC-4; inhibitor; mechanism of action; pIC50 6.04; enzyme)
tazobactam: Beta-lactamase (blaSHV-72; pIC50 7.1; enzyme)
tazobactam: Beta-lactamase SHV-1 (bla; pIC50 6.96; enzyme)
tazobactam: Carbepenem-hydrolyzing beta-lactamase KPC (bla; pKi 4.13; enzyme)
